Organism: Homo sapiens
Source: miEAA, miRTarBase mature

microRNAs (19):
hsa-miR-124-3p hsa-miR-15b-5p hsa-miR-185-5p hsa-miR-186-5p hsa-miR-222-3p hsa-miR-3175 hsa-miR-3179 hsa-miR-330-5p hsa-miR-4306 hsa-miR-4499 hsa-miR-4644 hsa-miR-615-3p hsa-miR-6510-5p hsa-miR-6731-5p hsa-miR-6857-3p hsa-miR-6864-5p hsa-miR-7515 hsa-miR-8085 hsa-miR-873-3p

microRNA set: RANBP10
